Relations of Homo sapiens SZT2 in MSigDB transcription factor motif sets, through Pathway Commons

SZT2 has its expression controlled by ELK1; GABPA; GABPB2; GTF2A1; GTF2A2; MAFG; NFE2L1; STAT1; ZIC1.